GO term: G protein-coupled receptor binding
Species: Nakaseomyces glabratus CBS 138
Database: Gene Ontology annotations
Description: Binding to a G protein-coupled receptor.
Identifier: GO:0001664
Synonyms: G protein coupled receptor binding; G-protein coupled receptor binding
Parent terms: is a signaling receptor binding
Aspect: molecular function
Evidence codes: IEA electronic annotation

Genes annotated directly (2):
- CAGL0I08195g: enables, IEA
- GPA1 (guanine nucleotide-binding protein subunit alpha): enables, IEA
